Organism: Mus musculus
Source: miEAA, GO Annotations indirect mature

microRNAs (57):
- mmu-miR-466f-3p
- mmu-miR-181a-5p
- mmu-miR-340-5p
- mmu-miR-669c-3p
- mmu-miR-3065-5p
- mmu-miR-301a-3p
- mmu-miR-19b-3p
- mmu-miR-152-3p
- mmu-miR-130a-3p
- mmu-miR-9-5p
- mmu-miR-425-5p
- mmu-miR-15a-5p
- mmu-miR-5108
- mmu-miR-466q
- mmu-miR-3473a
- mmu-miR-2861
- mmu-miR-134-5p
- mmu-miR-672-3p
- mmu-miR-223-3p
- mmu-miR-5129-5p
- mmu-miR-1958
- mmu-miR-7a-5p
- mmu-miR-185-5p
- mmu-miR-301b-3p
- mmu-miR-741-3p
- mmu-miR-203-3p
- mmu-miR-19a-3p
- mmu-miR-16-5p
- mmu-miR-290a-5p
- mmu-miR-669f-3p
- mmu-miR-876-5p
- mmu-miR-882
- mmu-miR-5125
- mmu-miR-495-3p
- mmu-miR-141-3p
- mmu-miR-148a-3p
- mmu-miR-292a-5p
- mmu-miR-705
- mmu-miR-34b-5p
- mmu-miR-7a-2-3p
- mmu-miR-3087-3p
- mmu-miR-130b-3p
- mmu-miR-467f
- mmu-miR-1a-3p
- mmu-miR-136-5p
- mmu-miR-148b-3p
- mmu-miR-692
- mmu-miR-26a-5p
- mmu-miR-297a-5p
- mmu-miR-7b-5p
- mmu-miR-324-3p
- mmu-miR-200a-3p
- mmu-miR-7a-1-3p
- mmu-miR-204-5p
- mmu-miR-1192
- mmu-miR-3110-5p
- mmu-miR-128-3p

microRNA set: B cell activation (GO:0042113)
